Cell type: Midbrain–hindbrain boundary cell, Embryo
Species: Mus musculus
Database: CellMarker 2.0
Papers: Systematic reconstruction of cellular trajectories across mouse embryogenesis. Nature genetics 2022 (PMID 35288709)
Tissue: Embryo
Condition: normal

Marker genes (2):
- Fgf8 (fibroblast growth factor 8): experiment (PMID 35288709)
- Wnt1 (WNT family member 1): experiment (PMID 35288709)
